gucy1b3
Homo sapiens, Harmonizome dataset GeneRIF Biological Term Annotations

guanylate cyclase 1, soluble, beta 3. This gene encodes the beta subunit of the soluble guanylate cyclase (sGC), which catalyzes the conversion of GTP (guanosine triphosphate) to cGMP (cyclic guanosine monophosphate). The encoded protein contains an HNOX domain, which serves as a receptor for ligands such as nitric oxide, oxygen and nitrovasodilator drugs. Alternative splicing results in multiple transcript variants. [provided by RefSeq, May 2014] (NCBI Entrez Gene Database, 2983)

Set type: biological term
Association: gene-biological term associations from literature-supported statements describing functions of genes
Measurement: association by literature curation

Genes (4):
- CCL5 (C-C motif chemokine ligand 5)
- TIMP1 (TIMP metallopeptidase inhibitor 1)
- GUCY1B1 (guanylate cyclase 1 soluble subunit beta 1)
- CXCL5 (C-X-C motif chemokine ligand 5)
